Organism: Bos taurus
Source: Gene Ontology annotations
Aspect: biological process
Evidence codes: IBA biological aspect of ancestor

Genes annotated directly (1):
- LIG1 (DNA ligase 1): involved in, IBA

GO term: Okazaki fragment processing involved in mitotic DNA replication
Any DNA replication, Okazaki fragment processing that is involved in mitotic cell cycle DNA replication.
Identifier: GO:1903461
Synonyms: DNA replication, Okazaki fragment processing involved in DNA replication involved in S phase involved in mitotic cell cycle; DNA replication, Okazaki fragment processing involved in DNA replication involved in S-phase involved in mitotic cell cycle; DNA replication, Okazaki fragment processing involved in mitotic nuclear cell cycle DNA replication
Parent terms: is a DNA replication, Okazaki fragment processing; is a mitotic cell cycle process; part of mitotic DNA replication
